Organism: Gallus gallus
Source: Gene Ontology annotations
Aspect: molecular function
Evidence codes: IBA biological aspect of ancestor; IEA electronic annotation; IPI physical interaction; ISS sequence or structural similarity

Genes annotated directly (6):
- HIF1A (hypoxia inducible factor 1 alpha subunit): enables, IEA; ISS
- GATA1: enables, IPI with UniProtKB:Q925J9 PMID:11724781
- POU2F1 (POU class 2 homeobox 1): enables, IPI with POU2AF1 PMID:12359338
- GATA3 (GATA binding protein 3): enables, IPI with UniProtKB:Q925J9 PMID:11724781; IEA
- GATA2 (GATA binding protein 2): enables, IPI with UniProtKB:Q925J9 PMID:11724781; IEA
- VGLL4 (vestigial like family member 4): enables, IBA

Genes annotated directly: enables, IEA (24):
- TERT (telomerase reverse transcriptase)
- CIT (citron rho-interacting serine/threonine kinase)
- LHX3 (LIM homeobox 3)
- RPL23 (ribosomal protein L23)
- CDK9 (cyclin dependent kinase 9)
- MED1 (mediator complex subunit 1)
- ATF7
- GATA6 (GATA binding protein 6)
- ZBTB49 (zinc finger and BTB domain containing 49)
- ZBTB17 (zinc finger and BTB domain containing 17)
- AHR1A (aryl hydrocarbon receptor 1 alpha)
- NHLH2 (nescient helix-loop-helix 2)
- NR4A3 (nuclear receptor subfamily 4 group A member 3)
- GATA4 (GATA binding protein 4)
- ZBTB8A (zinc finger and BTB domain containing 8A)
- ESR1 (estrogen receptor 1)
- RXRA (retinoid X receptor alpha)
- CCNT2 (cyclin T2)
- STAT1
- CREBBP (CREB binding protein)
- EP300 (E1A binding protein p300)
- RARA (retinoic acid receptor alpha)
- PGR (progesterone receptor)
- AR (androgen receptor)

GO term: transcription coactivator binding
Binding to a transcription coactivator, a protein involved in positive regulation of transcription via protein-protein interactions with transcription factors and other proteins that positively regulate transcription. Transcription coactivators do not bind DNA directly, but rather mediate protein-protein interactions between activating transcription factors and the basal transcription machinery.
Identifier: GO:0001223
Parent terms: is a transcription coregulator binding
